Gene list: Beta-sarcoglycan-related  limb-girdle muscular dystrophy R4 ORPHA:119
Species: Homo sapiens
Database: Enrichr library Orphanet Augmented 2021
Set type: genes associated with a disease
Resource: http://www.orphadata.org/

Genes (101):
- PCDHGB7 (protocadherin gamma subfamily B, 7)
- DKK3 (dickkopf Wnt signaling pathway inhibitor 3)
- COL6A1 (collagen type VI alpha 1 chain)
- ADGRL2 (adhesion G protein-coupled receptor L2)
- WFS1 (wolframin ER transmembrane glycoprotein)
- COL5A2 (collagen type V alpha 2 chain)
- TCEAL7 (transcription elongation factor A like 7)
- AKAP12 (A-kinase anchoring protein 12)
- NCKAP1 (NCK associated protein 1)
- GPC1 (glypican 1)
- EDIL3 (EGF like and discoidin domains 3)
- PDZRN3 (PDZ domain containing ring finger 3)
- ANGPTL2 (angiopoietin like 2)
- FBXL7 (F-box and leucine rich repeat protein 7)
- PCYOX1 (prenylcysteine oxidase 1)
- SMARCA1 (SNF2 related chromatin remodeling ATPase 1)
- PCDHB7 (protocadherin beta 7)
- YAP1 (Yes1 associated transcriptional regulator)
- PCDH18 (protocadherin 18)
- CHST3 (carbohydrate sulfotransferase 3)
- SRPX (sushi repeat containing protein X-linked)
- SEPTIN10 (septin 10)
- GPC6 (glypican 6)
- TRAM1L1 (translocation associated membrane protein 1 like 1)
- PTPRG (protein tyrosine phosphatase receptor type G)
- DZIP1 (DAZ interacting zinc finger protein 1)
- DIP2C (DIP2 acetate--CoA ligase C (putative))
- RND3 (Rho family GTPase 3)
- SNX7 (sorting nexin 7)
- CFL2 (cofilin 2)
- DPYSL3 (dihydropyrimidinase like 3)
- PRKD1 (protein kinase D1)
- ANTXR1 (ANTXR cell adhesion molecule 1)
- RGMB (repulsive guidance molecule BMP co-receptor b)
- SLC16A2 (solute carrier family 16 member 2)
- RBM24 (RNA binding motif protein 24)
- CHN1 (chimerin 1)
- RBFOX2 (RNA binding fox-1 homolog 2)
- GLRB (glycine receptor beta)
- SGCB (sarcoglycan beta)
- CAMSAP2 (calmodulin regulated spectrin associated protein family member 2)
- TMEM47 (transmembrane protein 47)
- ANK2 (ankyrin 2)
- FRMD6 (FERM domain containing 6)
- SFRP1 (secreted frizzled related protein 1)
- CAP2 (cyclase associated actin cytoskeleton regulatory protein 2)
- SLIT2 (slit guidance ligand 2)
- EML1 (EMAP like 1)
- HSPA12A (heat shock protein family A (Hsp70) member 12A)
- RASSF8 (Ras association domain family member 8)
- CCN2 (cellular communication network factor 2)
- LAMB1 (laminin subunit beta 1)
- KIRREL1 (kirre like nephrin family adhesion molecule 1)
- APBB2 (amyloid beta precursor protein binding family B member 2)
- FSTL1 (follistatin like 1)
- SGCE (sarcoglycan epsilon)
- PARVA (parvin alpha)
- PFN2 (profilin 2)
- ENAH (ENAH actin regulator)
- SPOCK1 (SPARC (osteonectin), cwcv and kazal like domains proteoglycan 1)
- MAP4 (microtubule associated protein 4)
- GNG12 (G protein subunit gamma 12)
- SYDE1 (synapse defective Rho GTPase activating protein 1)
- TENM3 (teneurin transmembrane protein 3)
- CPE (carboxypeptidase E)
- PLS3 (plastin 3)
- EGFR (epidermal growth factor receptor)
- FHOD3 (formin homology 2 domain containing 3)
- PCDHB10 (protocadherin beta 10)
- PAM (peptidylglycine alpha-amidating monooxygenase)
- MMP16 (matrix metallopeptidase 16)
- PTPRK (protein tyrosine phosphatase receptor type K)
- LHFPL6 (LHFPL tetraspan subfamily member 6)
- GPRASP2 (G protein-coupled receptor associated sorting protein 2)
- FAM171B (family with sequence similarity 171 member B)
- CDH11 (cadherin 11)
- CACNA2D1 (calcium voltage-gated channel auxiliary subunit alpha2delta 1)
- PRICKLE2 (prickle planar cell polarity protein 2)
- AMOTL2 (angiomotin like 2)
- EDNRA (endothelin receptor type A)
- HTRA1 (HtrA serine peptidase 1)
- GSTA4 (glutathione S-transferase alpha 4)
- NUAK1 (NUAK family kinase 1)
- SCARA3 (scavenger receptor class A member 3)
- DDAH1 (dimethylarginine dimethylaminohydrolase 1)
- PTPN21 (protein tyrosine phosphatase non-receptor type 21)
- FNDC4 (fibronectin type III domain containing 4)
- WWTR1 (WW domain containing transcription regulator 1)
- AADAT (aminoadipate aminotransferase)
- KHDRBS3 (KH RNA binding domain containing, signal transduction associated 3)
- LARP6 (La ribonucleoprotein 6, translational regulator)
- TEAD1 (TEA domain transcription factor 1)
- SH3D19 (SH3 domain containing 19)
- COL4A1 (collagen type IV alpha 1 chain)
- MAP1B (microtubule associated protein 1B)
- CNN3 (calponin 3)
- NECTIN3 (nectin cell adhesion molecule 3)
- PALLD (palladin, cytoskeletal associated protein)
- FERMT2 (FERM domain containing kindlin 2)
- PCDHGC3 (protocadherin gamma subfamily C, 3)
- GJA1 (gap junction protein alpha 1)
